GO term: zf-TRAF domain binding
Species: Rattus norvegicus
Database: Gene Ontology annotations
Description: Binding to a TRAF-type zinc finger domain of a protein.
Identifier: GO:0044198
Synonyms: TRAF-type zinc finger domain binding; zinc finger TRAF-type domain binding; zinc-finger-TRAF domain binding
Parent terms: is a protein domain specific binding
Aspect: molecular function
Evidence codes: IEA electronic annotation; ISO sequence orthology

Genes annotated directly (1):
- Traf3ip3 (TRAF3 interacting protein 3): enables, IEA; ISO
